GO term: IgG receptor activity
Species: Sus scrofa
Database: Gene Ontology annotations
Description: Combining with an immunoglobulin of an IgG isotype via the Fc region, and transmitting the signal from one side of the membrane to the other to initiate a change in cell activity.
Identifier: GO:0019770
Parent terms: is a immunoglobulin receptor activity
Aspect: molecular function
Evidence codes: IBA biological aspect of ancestor; IEA electronic annotation

Genes annotated directly (3):
- FCGR3A (Fc gamma receptor IIIa): enables, IBA
- LOC110260307: enables, IBA
- FCGR1A (Fc gamma receptor Ia): enables, IEA
